ZNF8 (zinc finger protein 8)
Homo sapiens, ChEA3 tissue library, fibroblast

Content: genes co-expressed with the factor in samples of this tissue

Co-expressed genes (300):
MPV17L, C5AR2, SPIB, ZNF556, ACBD7, CIITA, ZNF431, ZNF850, LAIR1, INPP5B, DAND5, RPS6KA5, ZNF383, KLRD1, RDH13, SLC28A2, ZNF674, RP11-566K19.12, ADGRF1, ZNF844, HCAR1, PEX26, SLC24A4, CATSPERG, LAT2,
E2F3P2, ZNF793, CACNG8, ZNF814, HINFP, RPAIN, SACK1F, RNF125, ZNF506, ZNF500, ZNF587, ZNF347, RP11-307A17.2, HELB, SPN, MRPS17P1, SCIMP, GLB1L3, ACOT11, FAM221A, CA5A, NUGGC, ACOXL, ASRGL1, IKZF3,
ZNF382, AACS, ZNF562, C2orf81, KCNB1, CCDC125, NWD1, PLEKHD1, MSH5, ACAP1, EFCAB12, TCF23, PKD1L2, MCF2L2, TAF8, CYP1A2, LNX2, LRIG2, ZNF835, ANKRD30B, AL354828.1, SLC4A8, LRRC57, IGSF6, PLPP2,
NMUR1, RASGRP3, ZBTB25, DNAL1, CHAF1B, HAMP, ODAPH, SHE, ZNF724, GREB1, DDX25, TSPAN10, TMEM120B, SLC16A10, ZNF445, CCDC198, PAAF1, SCAND2P, ZNF264, NIBAN3, PRSS27, RCSD1, RP11-586D19.1, GEMIN6, KIF6,
PCDHA4, TUBD1, CNKSR3, GTF2IRD2, PRRG4, NKAP, AGO3, CD84, TSLIG3C, ZFP14, AC111200.2, ADGRD2, IRGQ, ZNF713, ACACB, ZBTB8A, AC110926.4, ADGRE2, ZNF891, SLC25A16, INO80C, FAM227A, HAP1, DACT3, KIR3DX1,
CCDC122, INTU, SLC15A1, SLC35E3, NOPCHAP1, RP11-270M14.1, SCAI, ZNF519, PTPN3, C4orf36, SLC29A4, CYP4F3, ATP6V0A2, HEMK1, MAPKAPK5, PLIN5, TMPRSS3, RPL32P3, DCDC1, ZNF90P3, AP000347.2, SLC35A3, ZNF90, NPFFR1, CHST6,
PLA2G4D, PSPN, ZBTB8B, WDPCP, BCL2L14, ZNF70, PCDHGB8P, TMEM266, CCDC30, PLCXD1, LINC02210, PTCHD1, ZNF788P, ZBTB37, AC016712.1, SPATA6L, PGM5P2, FRRS1L, MDM4, MYLK3, NCKAP1L, CHST12, NOS1, RP11-10O17.1, RNFT2,
NAIF1, NMNAT1, GSTO2, SLC52A1, TSSC2, BORCS8, ZNF611, LASP1NB, DMAC2L, XPNPEP3, SLFN12L, GPR82, TSEN54, ORAI2, AC009967.3, CREG2, TRIM73, METTL2B, DDX51, SPIRE2, IZUMO2, ATCAY, MYO18A, HMGB1P39, UNC80,
MTO1, ASB18, SFXN2, CTD-2521M24.4, CCDC62, KDM2B, PTGR2, NPHP1, C15orf40, USP9YP3, C12orf43, OCLN, DNAAF1, SYTL1, LRRD1, CCDC24, H4C16, CLN3, KRTAP9-6, AP1S3, HOGA1, EHMT1, FRMPD1, ZNF3, CCDC150,
KCNG4, MGAT4C, SLC1A6, TIMM23B, ATG16L2, RP11-483G21.3, LRCH3, TTYH1, RBM20, SCLY, CHST9, UNC13C, ZSCAN5A, SERPINA10, ABI2, LA16C-431H6.6, AGBL4, RPL21P126, AIPL1, ADAMTSL3, ZNF200, MEFV, CFAP69, YPEL1, GRAMD4P3,
UGT1A1, ABCA13, DISP2, EMC3-AS1, AC073065.3, CBFA2T2, ABHD18, ZNF554, HLA-DQA1, KLHL35, PLEKHM1P1, REXO1L1P, NOL9, RP11-77H9.1, TTC7B, MAST1, ICA1L, ZNF714, FAM228B, ASTN2, CCDC27, KCNJ11, AUNIP, MIPOL1, ELOCP33,
BDH1, BCAS4, SVOP, SULT1C2, ZNF665, ZNF785, FAM153CP, SH2D3A, GPR137C, DIPK2B, H2BC15, STMND1, SEC14L6, ZNF675, ALDH8A1, STK33, RP11-44D5.1, CRX, ATP10B, EFHC1, FCAR, HDAC6, ZNF620, POLR2J3, VSIG1
